Compounds and their targets, Probes & Drugs
Organism: Homo sapiens

PD082104: PIK3CA (biochemical pActivity 6.06); MTOR (biochemical pActivity 9.15)
PD083664: PIK3CA (biochemical pActivity 6.08); MTOR (cellular pActivity 7.29)
WYE-687: PIK3CA (biochemical pActivity 6.1); MTOR (cellular pActivity 8.25)
PD226884: PIK3CA (biochemical pActivity 6.16)
PD081313: PIK3CA (biochemical pActivity 6.17); MTOR (cellular pActivity 9.0)
PD083905: PIK3CA (biochemical pActivity 6.18); MTOR (biochemical pActivity 8.92)
PD084862: PIK3CA (biochemical pActivity 6.18); MTOR (biochemical pActivity 9.06)
PD084358: PIK3CA (biochemical pActivity 6.19); MTOR (biochemical pActivity 9.13)
PD181600: PIK3CA (biochemical pActivity 6.19); PIK3CG (biochemical pActivity 5.17); MTOR (cellular pActivity 5.55)
PD083674: PIK3CA (biochemical pActivity 6.2); MTOR (cellular pActivity 7.34)
PD241688: PIK3CA (biochemical pActivity 6.24)
PD083396: PIK3CA (biochemical pActivity 6.24); MTOR (biochemical pActivity 8.02)
PD083070: PIK3CA (biochemical pActivity 6.26); MTOR (cellular pActivity 9.08)
PD082552: PIK3CA (biochemical pActivity 6.31); MTOR (biochemical pActivity 9.49; cellular pActivity 9.49)
PD081422: PIK3CA (biochemical pActivity 6.31); MTOR (cellular pActivity 7.92)
PD084284: PIK3CA (biochemical pActivity 6.32); MTOR (biochemical pActivity 9.05)
PD081901: PIK3CA (biochemical pActivity 6.35); MTOR (biochemical pActivity 9.05)
PD083962: PIK3CA (biochemical pActivity 6.39); MTOR (cellular pActivity 8.15)
PD134349: PIK3CA (biochemical pActivity 6.4); MTOR (biochemical pActivity 8.7)
PD083883: PIK3CA (biochemical pActivity 6.4); MTOR (cellular pActivity 7.64)
PD084422: PIK3CA (biochemical pActivity 6.42); MTOR (biochemical pActivity 9.25)
PD233890: PIK3CA (biochemical pActivity 6.43)
PD085298: PIK3CA (biochemical pActivity 6.45); MTOR (biochemical pActivity 9.8)
mTOR inhibitor 9d: PIK3CA (biochemical pActivity 6.49); MTOR (biochemical pActivity 9.47)
PD085154: PIK3CA (biochemical pActivity 6.49); MTOR (cellular pActivity 8.59)
PD081035: PIK3CA (biochemical pActivity 6.5); MTOR (biochemical pActivity 9.22; cellular pActivity 9.22)
PD084384: PIK3CA (biochemical pActivity 6.5); MTOR (cellular pActivity 7.8)
PD083275: PIK3CA (biochemical pActivity 6.55); MTOR (cellular pActivity 8.82)
PD084654: PIK3CA (biochemical pActivity 6.55); MTOR (cellular pActivity 8.82)
PD083800: PIK3CA (biochemical pActivity 6.57); MTOR (cellular pActivity 8.32)
PD083811: PIK3CA (biochemical pActivity 6.57); MTOR (cellular pActivity 9.05)
PD082193: PIK3CA (biochemical pActivity 6.58); MTOR (cellular pActivity 8.96)
PD084157: PIK3CA (biochemical pActivity 6.59); MTOR (cellular pActivity 9.05)
PD082973: PIK3CA (biochemical pActivity 6.59); MTOR (cellular pActivity 9.1)
PD080799: PIK3CA (biochemical pActivity 6.63); FLT3 (biochemical pActivity 8.51)
PD081117: PIK3CA (biochemical pActivity 6.63); MTOR (cellular pActivity 8.57)
PD082945: PIK3CA (biochemical pActivity 6.63); MTOR (cellular pActivity 8.85)
PD084344: PIK3CA (biochemical pActivity 6.65); MTOR (cellular pActivity 8.68)
PD081123: PIK3CA (biochemical pActivity 6.66); MTOR (biochemical pActivity 7.72)
PD081682: PIK3CA (biochemical pActivity 6.66); MTOR (biochemical pActivity 9.92)
